GO term: modified amino acid catabolic process
Species: Mus musculus
Database: Gene Ontology annotations
Description: The chemical reactions and pathways resulting in the breakdown of compounds derived from amino acids, organic acids containing one or more amino substituents.
Identifier: GO:0042219
Synonyms: amino acid derivative catabolic process; cellular amino acid derivative breakdown; cellular amino acid derivative catabolic process; cellular amino acid derivative catabolism; cellular amino acid derivative degradation; cellular modified amino acid breakdown
Parent terms: is a modified amino acid metabolic process; is a catabolic process
Child terms with annotated genes: amino-acid betaine catabolic process (3); phosphatidylserine catabolic process (4); glutathione catabolic process (8); folic acid-containing compound catabolic process (4); L-selenocysteine catabolic process (1); trans-4-hydroxy-L-proline catabolic process (4); prenylcysteine catabolic process (2); thyroid hormone catabolic process (3)
Aspect: biological process
Evidence codes: IEA electronic annotation; ISO sequence orthology; ISS sequence or structural similarity

Genes annotated directly (2):
- Ggact (gamma-glutamylamine cyclotransferase): involved in, ISS; IEA; ISO
- Ahcy (S-adenosylhomocysteine hydrolase): involved in, ISO

Further genes annotated to more specific terms (29):
- Aasdhppt (aminoadipate-semialdehyde dehydrogenase-phosphopantetheinyl transferase)
- Abhd12 (abhydrolase domain containing 12)
- Abhd12b (abhydrolase domain containing 12B)
- Abhd16a (abhydrolase domain containing 16A)
- Abhd16b (abhydrolase domain containing 16B)
- Acadl (acyl-Coenzyme A dehydrogenase, long-chain)
- Aldh1l1 (aldehyde dehydrogenase 1 family, member L1)
- Aldh1l2 (aldehyde dehydrogenase 1 family, member L2)
- Aldh4a1 (aldehyde dehydrogenase 4 family, member A1)
- Bhmt (betaine-homocysteine methyltransferase)
- Chac1 (ChaC, cation transport regulator 1)
- Chac2 (ChaC, cation transport regulator 2)
- Cndp2 (CNDP dipeptidase 2)
- Dio1 (deiodinase, iodothyronine, type I)
- Dio2 (deiodinase, iodothyronine, type II)
- Dio3 (deiodinase, iodothyronine type III)
- Dmgdh (dimethylglycine dehydrogenase precursor)
- Dpep1 (dipeptidase 1)
- Ggt1 (gamma-glutamyltransferase 1)
- Ggt5 (gamma-glutamyltransferase 5)
- Ggt7 (gamma-glutamyltransferase 7)
- Got2 (glutamatic-oxaloacetic transaminase 2, mitochondrial)
- Hoga1 (4-hydroxy-2-oxoglutarate aldolase 1)
- Mthfsl (5, 10-methenyltetrahydrofolate synthetase-like)
- Oplah (5-oxoprolinase (ATP-hydrolysing))
- Pcyox1 (prenylcysteine oxidase 1)
- Pcyox1l (prenylcysteine oxidase 1 like)
- Prodh2 (proline dehydrogenase (oxidase) 2)
- Scly (selenocysteine lyase)
